viral protein processing
Mus musculus, Gene Ontology annotations

Any protein maturation process achieved by the cleavage of a peptide bond or bonds within a viral protein.

Identifier: GO:0019082
Parent terms: is a viral process; part of viral gene expression
Aspect: biological process
Evidence codes: ISO sequence orthology

Genes annotated directly (2):
- Spcs1 (signal peptidase complex subunit 1 homolog (S. cerevisiae)): involved in, ISO
- Spcs3 (signal peptidase complex subunit 3 homolog (S. cerevisiae)): involved in, ISO
